Gene set: RAF/MAP kinase cascade
Species: Homo sapiens
Database: Harmonizome dataset Reactome Pathways 2014
Link: http://www.reactome.org/PathwayBrowser/#/R-HSA-5673001
Set type: pathway

Genes (17):
MAP2K2, IL6ST, IL6, YWHAB, RAF1, JAK1, PTPN11, MAPK3, MAPK1, TYK2, NRAS, IL6R, HRAS, KRAS, MAP2K1, CDK1, JAK2
